# microglial cell proliferation

Organism: Gallus gallus
Source: Gene Ontology annotations
Aspect: biological process
Evidence codes: IEA electronic annotation

The expansion of a microglial cell population by cell division.

Genes annotated directly (2):
- CLU (clusterin): involved in, IEA
- CSF1R (colony stimulating factor 1 receptor): involved in, IEA

Identifier: GO:0061518
Parent terms: is a glial cell proliferation; is a macrophage proliferation
